Organism: Homo sapiens
Source: DSigDB
Evidence: text mining of abstracts

Genes named with it (59):
- DCN (decorin): PMID 23941206, 21928430, 24571598, 23251524, 20830455, 22882155
- IL1B (interleukin 1 beta): PMID 23056540, 23182229, 23182229, 24156755, 22384219, 20337887
- GDF5 (growth differentiation factor 5): PMID 21436509, 21282221, 24812579, 24812579, 22792383, 21050966
- GJA1 (gap junction protein alpha 1): PMID 20558338, 20558338, 23571006, 23571006, 19853283, 19853283
- ABCA1 (ATP binding cassette subfamily A member 1): PMID 24383888, 22556124, 19660519, 20442653, 20442653, 20609311
- PRG4 (proteoglycan 4): PMID 23389791, 20516321, 24906811, 24445876, 23335124, 22561248
- COL9A2 (collagen type IX alpha 2 chain): PMID 21077920, 23320252, 21061159, 22893604, 20943434, 20043789
- CASP3 (caspase 3): PMID 22525094, 21530649, 22567171, 23872177, 24658017, 20609311
- FN1 (fibronectin 1): PMID 20652877, 22095400, 19757183, 21851252, 23586515, 23251524
- CYP2C8 (cytochrome P450 family 2 subfamily C member 8): PMID 21203749, 22009729, 23043943, 24353261, 20417212, 21130428
- INS (insulin): PMID 21741799, 22930413, 22454153, 21785444, 20064856, 21521268
- ATP1B1 (ATPase Na+/K+ transporting subunit beta 1): PMID 22653906, 24164218, 21840325, 21486400, 23869618
- TNF (tumor necrosis factor): PMID 23580948, 23580948, 22776879, 19640554, 23056540, 23182229
- MTR (5-methyltetrahydrofolate-homocysteine methyltransferase): PMID 22612360, 20512584, 21148266, 20457538, 22562952, 23867064
- CDH2 (cadherin 2): PMID 23580948, 21812788, 24353261, 24353261, 24784499
- PAF1 (PAF1 component of Paf1/RNA polymerase II complex): PMID 20558338, 24151599, 21342526, 22177695, 21812788, 24353261
- CYGB (cytoglobin): PMID 24429677, 20088676, 23043943, 22002493, 23665939, 23665940
- DDR2 (discoidin domain receptor tyrosine kinase 2): PMID 24742292, 21126777, 23038006, 22566500, 24909896
- HBB (hemoglobin subunit beta): PMID 22894482, 23471683, 22854253, 21559872, 20379830, 23332345
- OTOR (otoraplin): PMID 22883898, 20427405, 21561624, 23219762, 22398793, 22714687
- CSH1 (chorionic somatomammotropin hormone 1): PMID 24878271, 23683374, 20702801, 22773197, 20593204, 22648949
- PRPH (peripherin): PMID 21075372, 23413856, 22903286, 21813313, 21538197, 21365335
- ROCK1 (Rho associated coiled-coil containing protein kinase 1): PMID 20064212, 21210624, 20704113, 20485034, 20135975, 20135975
- EREG (epiregulin): PMID 20598360, 20951417, 20821602, 21048389, 21876548, 24677820
- CYP2B6 (cytochrome P450 family 2 subfamily B member 6): PMID 20088676, 20088676, 20417212, 20580788, 23665939
- ESR1 (estrogen receptor 1): PMID 21766324, 22152882, 20605569, 21843721, 21189209, 24453069
- CACNA1S (calcium voltage-gated channel subunit alpha1 S): PMID 21715697, 24806927, 21078869, 21262876, 24282497, 23821476
- NLN (neurolysin): PMID 22837166, 23478202, 22596357, 24388283, 21408031, 21406217
- MMP9 (matrix metallopeptidase 9): PMID 22792383, 21222132, 21222132, 20842701, 23775880, 25011475
- ATP8A2 (ATPase phospholipid transporting 8A2): PMID 24022572, 20049087, 21849670, 24282497, 23321639, 21059078
- AKR1B1 (aldo-keto reductase family 1 member B): PMID 23268781, 23380161, 20430028, 23738366, 22428303, 22951468
- BPNT1 (3'(2'), 5'-bisphosphate nucleotidase 1): PMID 22292317, 21282212, 21469183, 23942817, 23617293, 22647791
- GCK (glucokinase): PMID 22386416, 19594741, 20947624, 23774685, 24870772, 20421544
- CYREN (cell cycle regulator of NHEJ): PMID 20236639, 21455837, 21818942, 20336287, 23710187, 22253665
- ACOX2 (acyl-CoA oxidase 2): PMID 23197549, 20052570, 22653906, 23692210, 24528975, 20702801
- PVALB (parvalbumin): PMID 20689450, 20393069, 21530674, 19997852, 23950168, 23182229
- PLXNA3 (plexin A3): PMID 21160000, 22708113, 25090008, 23514703, 22747582, 22585552
- CD44 (CD44 molecule (IN blood group)): PMID 20438995, 19757183, 21851252, 20154177, 24965110
- BCL2 (BCL2 apoptosis regulator): PMID 21638510, 22209211, 21549119, 20117302, 20850791, 20353424
- ACLY (ATP citrate lyase): PMID 21298255, 23510376, 21667178, 21846002, 23612067, 20591177
- MAPK3 (mitogen-activated protein kinase 3): PMID 23429276, 23801677, 22019845, 19660519, 21374593, 21480798
- IGFBP1 (insulin like growth factor binding protein 1): PMID 21961641, 21946153, 20522734, 22773197, 22773197, 22930413
- IGLL1 (immunoglobulin lambda like polypeptide 1): PMID 20551285, 24643099, 23291080, 24342500, 20831388
- IL6 (interleukin 6): PMID 24022572, 24022572, 24966805, 21180882, 21180882, 24833277
- HSD17B1 (hydroxysteroid 17-beta dehydrogenase 1): PMID 20032741, 24568944, 24303814, 24303814, 23130941
- PRL (prolactin): PMID 24615730, 23885104, 22078782, 22078782, 23220561, 24909896
- ACP2 (acid phosphatase 2, lysosomal): PMID 22843430, 23735314, 22675458, 22675458, 23586515, 24015193
- FGF13 (fibroblast growth factor 13): PMID 21601885, 20926722, 21683624, 21625055, 21735786, 22811469
- FBXW4 (F-box and WD repeat domain containing 4): PMID 22207054, 25064964, 22813719, 22415931, 22446520, 20542992
- NLK (nemo like kinase): PMID 23762501, 23941206, 24571598, 23251524, 22241901, 22882155
- CCN2 (cellular communication network factor 2): PMID 23056540, 22675458, 22675458, 20458732, 20458732, 20337887
- TTR (transthyretin): PMID 22037778, 22606333, 19205710, 20610052, 21334722
- LDHA (lactate dehydrogenase A): PMID 24164218, 23620988, 24195702, 24195702, 20175712, 20175712
- IGLL2P (immunoglobulin lambda like polypeptide 2, pseudogene): PMID 23302746, 22366254, 23386748, 22460474, 24944855, 21733463
- SOD1 (superoxide dismutase 1): PMID 24175124, 22521362, 24037920, 22277500, 20235485, 22078782
- SLC25A20 (solute carrier family 25 member 20): PMID 20069312, 20837639, 24744863, 21262876, 20399256, 20351595
- RYR1 (ryanodine receptor 1): PMID 20692880, 22249494, 20959112, 24638093, 22891308, 22891308
- AHI1 (Abelson helper integration site 1): PMID 21576719, 21282212, 21469183, 22647791, 21725663, 24426678
- PHETA1 (PH domain containing endocytic trafficking adaptor 1): PMID 22446520, 20542992, 24464802, 24464802, 24464802

Compound: Orphenadrine hydrochloride
